Organism: Mus musculus
Source: TFLink, small-scale evidence

Targets (11):
- Cdkn1a (cyclin dependent kinase inhibitor 1A): inferred by curator [TRRUST]; PMID 29087512, 18092003
- Rel (Rel proto-oncogene, NFKB subunit): inferred by curator [TRRUST]; PMID 17012234, 29087512
- Bglap2 (bone gamma-carboxyglutamate protein 2): inferred by curator [TRRUST]; PMID 29087512, 18287524
- Rorc (RAR-related orphan receptor gamma): inferred by curator [TRRUST]; PMID 18489764, 29087512
- Thbs1 (thrombospondin 1): inferred by curator [TRRUST]; PMID 12498716, 29087512
- Cdkn2a (cyclin dependent kinase inhibitor 2A): inferred by curator [TRRUST]; PMID 29087512, 11427735
- Alpl (alkaline phosphatase, liver/bone/kidney): inferred by curator [TRRUST]; PMID 29087512, 18287524
- Runx2 (runt related transcription factor 2): inferred by curator [TRRUST]; PMID 29087512, 18287524
- Tnf (tumor necrosis factor): inferred by curator [TRRUST]; PMID 17012234, 29087512
- Ifng (interferon gamma): inferred by curator [TRRUST]; PMID 17012234, 29087512
- Myod1 (myogenic differentiation 1): inferred by curator [TRRUST]; PMID 19920078, 29087512

Transcription factor: Id1 (inhibitor of DNA binding 1, HLH protein)
